centriole assembly
Caenorhabditis elegans, Gene Ontology annotations

A cellular process that results in the assembly of one or more centrioles.

Identifier: GO:0098534
Parent terms: is a microtubule organizing center organization; is a membraneless organelle assembly
Child terms with annotated genes: centriole replication (7)
Aspect: biological process
Evidence codes: NAS non-traceable author statement

Genes annotated directly (5):
- let-92 (Serine/threonine-protein phosphatase 2A catalytic subunit): involved in, NAS PMID:21497766
- paa-1 (putative serine/threonine-protein phosphatase PP2A regulatory subunit): involved in, NAS PMID:21497766
- sas-5 (Spindle assembly abnormal protein 5): involved in, NAS PMID:21497765
- sas-6 (Spindle assembly abnormal protein 6): involved in, NAS PMID:21497765
- sur-6 (Serine/threonine-protein phosphatase 2A regulatory subunit sur-6): involved in, NAS PMID:21497766

Complexes and other annotated entities (2):
- PP2A-SUR-6 phosphatase complex: involved in, NAS PMID:21497766
- SAS-5-SAS-6 complex: involved in, NAS PMID:21497765

Further genes annotated to more specific terms (5):
R08D7.5 sas-4 spd-2 wdr-62 zyg-1
